14990357-Table2
Homo sapiens, Harmonizome dataset GeneSigDB Published Gene Signatures

Study: PMID:14990357
Link: http://genesigdb.org/genesigdb/signaturedetail.jsp?signatureId=14990357-Table2
Set type: PubMedID
Association: gene-PubMedID associations by PubMedID of publication reporting gene signature
Measurement: association by data aggregation

Genes (17):
- EGR1 (early growth response 1)
- TAGLN (transgelin)
- MYL11 (myosin light chain 11)
- TNNI2 (troponin I2, fast skeletal type)
- JUNB (JunB proto-oncogene, AP-1 transcription factor subunit)
- PLA2G2A (phospholipase A2 group IIA)
- MYH2 (myosin heavy chain 2)
- CITED2 (Cbp/p300 interacting transactivator with ED-rich tail 2)
- TNNC2 (troponin C2, fast skeletal type)
- MYL1 (myosin light chain 1)
- MT2A (metallothionein 2A)
- COL2A1 (collagen type II alpha 1 chain)
- ACTG2 (actin gamma 2, smooth muscle)
- NR4A1 (nuclear receptor subfamily 4 group A member 1)
- ZFP36 (ZFP36 zinc finger CCCH-type)
- MYH6 (myosin heavy chain 6)
- FOS (Fos proto-oncogene, AP-1 transcription factor subunit)
